microRNA set: negative regulation of phagocytosis (GO:0050765)
Species: Homo sapiens
Database: miEAA, GO Annotations mature

microRNAs (1):
- hsa-miR-181b-5p
